Organism: Gallus gallus
Source: Gene Ontology annotations
Aspect: biological process
Evidence codes: IEA electronic annotation

Genes annotated directly (3):
- A0A8V0YHD2: involved in, IEA
- ASS1 (argininosuccinate synthase 1): involved in, IEA
- NFE2L2 (nuclear factor, erythroid 2 like 2): involved in, IEA

GO term: cellular response to laminar fluid shear stress
Any process that results in a change in state or activity of a cell (in terms of movement, secretion, enzyme production, gene expression, etc.) as a result of a laminar fluid shear stress stimulus. Laminar fluid flow is the force acting on an object in a system where the fluid is moving across a solid surface in parallel layers.
Identifier: GO:0071499
Parent terms: is a response to laminar fluid shear stress; is a cellular response to fluid shear stress
